Disease: colon signet ring adenocarcinoma
Species: Xenopus laevis
Database: Alliance of Genome Resources disease annotations
Identifier: DOID:3033
Synonyms: colonic signet ring adenocarcinoma
Parent terms: is a colon adenocarcinoma; is a signet ring cell adenocarcinoma
Evidence codes: IEA electronic annotation

Associated genes (2):
- runx1.L (RUNX family transcription factor 1 L homeolog): marker via orthology, IEA based on RUNX1 (Hsa)
- runx1.S (RUNX family transcription factor 1 S homeolog): marker via orthology, IEA based on RUNX1 (Hsa)
